Organism: Homo sapiens
Source: Harmonizome dataset MotifMap Predicted Transcription Factor Targets
Set type: transcription factor
Association: target gene-transcription factor associations predicted using known transcription factor binding site motifs
Measurement: association by computational motif search

Genes (180):
PRCC, MYCN, MIR4465, GART, CCDC12, VWA5B2, CCDC78, GNG4, TMEM91, TAFA5, SNORD112, PXN, PCSK6, GRIP1, ACO2, PPP1R16A, MBD1, SULT4A1, HPN, PRND, KCNQ2, PPP4C, HARS1, SMCP, SIPA1,
TRAPPC1, SNORC, CLDN5, C1orf105, LINC00951, PCBD1, GNG12-AS1, AIFM2, DNAJC15, KTN1-AS1, HSD11B2, PLPP3, QPCT, CARS1, DICER1, CSGALNACT1, IPO7, CARMN, PALMD, CFAP65, NCOA1, NECTIN4, SNORA31, MT-TA, FLJ45079,
POR, TMEM63B, USP54, RBSG2, CARMIL1, TMEM35A, VAC14-AS1, MIR4439, TMCC2, IL16, CDK9, ABCA2, LRRC55, FAM193A, LOC554174, DYNC1H1, ABHD14B, RBMS3, TMEM160, FMO1, RAB26, SSBP4, SLC60A1, SERINC3, H2BC20P,
IL2RB, CST3, ABLIM1, ABCC8, BCL7C, GLMP, GSTM1, SPRR1A, CYFIP1, JARID2, KRTAP17-1, CDC50CP, RTP2, ABTB1, TTC8, SYN3, LINC00870, PPP1R14B, KCNH1, C1orf94, LSR, PRKAR2A, MAD2L2, CPSF2, NUP214,
SLC16A1, DDX19A, LMCD1, CBLL1, MRTFB, REV1, GYPC, WHRN, LURAP1, NFASC, DGKQ, SCRIB, RWDD2B, UBE2O, KLHDC9, ISM1, ST14, CDHR1, SMARCB1, CBR4, PITX1, CXADR, LOC100128239, SPSB1, NR2F2-AS1,
PRRT3, DNASE1L2, EPB41L1, CDHR5, PGAM2, MIR1246, SLC38A3, LOC100506388, CYP11A1, RELB, RUNX1, COL1A1, PATJ, FGD4, CCDC13, ANKRD28, DPP6, AXIN2, FEV, TNIP1, CD101, LINC00592, KLF3, DOCK5, MGC39545,
RCAN1, TLCD4-RWDD3, LDLRAD4, XPO5, MIR1250, WRAP53, SAMD12-AS1, TRIM35, PAK6, KIRREL3, WDFY4, ZNF706, RENBP, AMIGO3, DPF3, CARD14, GOSR1, IFT122, KIFC3, FZR1, GSTM2, EIF3K, NECAB3, MIR7-2, TUBB3,
ARMC5, ITSN2, GAS2L2, S1PR3, ARHGEF7

Gene list: p53 decamer
